# establishment of spindle orientation

Organism: Homo sapiens
Source: miEAA, miRPathDB GO Biological process mature

microRNAs (2):
- hsa-miR-100-5p
- hsa-miR-324-3p
